protein kinase CK2 complex
Arabidopsis thaliana, Gene Ontology annotations

A protein complex that possesses protein serine/threonine kinase activity, and contains two catalytic alpha subunits and two regulatory beta subunits. Protein kinase CK2 complexes are found in nearly every subcellular compartment, and can phosphorylate many protein substrates in addition to casein.

Identifier: GO:0005956
Synonyms: casein kinase II complex
Parent terms: is a intracellular protein-containing complex; is a serine/threonine protein kinase complex
Aspect: cellular component
Evidence codes: IBA biological aspect of ancestor; IDA direct assay; IEA electronic annotation

Genes annotated directly (8):
- AT2G23070 (Protein kinase superfamily protein): part of, IBA
- CKA1 (casein kinase alpha 1): part of, IDA PMID:19509278; IBA
- CKA2 (casein kinase II, alpha chain 2): part of, IBA
- CKA3 (Protein kinase superfamily protein): part of, IBA
- CKB1 (casein kinase II beta chain 1): part of, IDA PMID:7696877; IEA; IBA
- CKB2 (casein kinase II beta chain 2): part of, IEA; IBA
- CKB3 (casein kinase II beta chain 3): part of, IDA PMID:9724822; IEA; IBA
- CKB4 (casein kinase II beta subunit 4): part of, IEA; IBA
